Organism: Homo sapiens
Source: Alliance of Genome Resources disease annotations
Evidence codes: IAGP association of genotype and phenotype

Associated genes (1):
- TMEM240 (transmembrane protein 240): implicated, IAGP

Disease: spinocerebellar ataxia 21
An autosomal dominant cerebellar ataxia that is characterized by progressive cerebellar ataxia, cognitive impairment, tremor, bradykinesia and rigidity.
Identifier: DOID:0050972
Synonyms: SCA21; spinocerebellar ataxia type 21; TMEM240-RELATED CONDITION
Parent terms: is a autosomal dominant cerebellar ataxia
